Organism: Xenopus tropicalis
Source: Alliance of Genome Resources disease annotations
Evidence codes: IEA electronic annotation

Associated genes (1):
- col2a1 (collagen, type II, alpha 1): implicated via orthology, IEA based on COL2A1 (Hsa)

Disease: spondyloepimetaphyseal dysplasia, Strudwick type
A spondyloepimetaphyseal dysplasia that has material basis in mutations in the COL2A1 gene which results in short stature and multiple skeletal abnormalities (lordosis, scoliosis, flattened vertebrae, pectus carinatum, coxa vara, clubfoot, and abnormal epiphyses or metaphyses).
Identifier: DOID:0080028
Synonyms: dappled metaphysis syndrome; SED Strudwick; SEMDC; SEMD, Strudwick type; SEMDSTWK; SMED, Strudwick type
Parent terms: is a autosomal dominant disease; is a spondyloepimetaphyseal dysplasia; is a syndrome
